PTPN23 (Homo sapiens): relations recorded in curated interaction databases

PTPN23 interacts with AAR2 (BioGRID) [PMID 28515276]; AGFG1 (BioGRID) [PMID 34761192]; ALG2 (BioGRID) [PMID 17174262]; ALMS1 (BioGRID) [PMID 34761192]; ANKFY1 (BioGRID) [PMID 34079125, 34761192]; AP2A1 (BioGRID) [PMID 34761192]; AP2B1 (BioGRID) [PMID 34761192]; ARF5 (BioGRID) [PMID 35831314]; ARHGAP32 (BioGRID) [PMID 34761192]; ARHGEF16 (BioGRID) [PMID 35831314]; ARL1 (IntAct/BioGRID) [PMID 28330616]; ATXN2 (BioGRID) [PMID 35831314]; ATXN2L (BioGRID) [PMID 35831314]; AURKA (BioGRID) [PMID 22939629]; BAG2 (BioGRID) [PMID 33961781]; BCAR1 (BioGRID) [PMID 33001583]; BICD1 (IntAct/BioGRID) [PMID 28718761, 32079660]; BICD2 (BioGRID) [PMID 28718761]; BIRC6 (BioGRID) [PMID 34761192]; CAD (IntAct/BioGRID) [PMID 28330616]; CALR (IntAct/BioGRID) [PMID 28330616]; CAV1 (BioGRID) [PMID 34079125]; CBL (DIP) [PMID 19523899]; CCNF (BioGRID) [PMID 36114006]; CD2AP (DIP) [PMID 19523899].
PTPN23 interacts with CEP19 (IntAct/BioGRID) [PMID 32296183]; CEP55 (IntAct/BioGRID) [PMID 25416956]; CFTR (IntAct) [PMID 36012204]; CHID1 (BioGRID) [PMID 35831314]; CHMP4B (IntAct/DIP/BioGRID) [PMID 17174262, 18434552, 26866605, 34761192]; CLINT1 (IntAct/BioGRID) [PMID 27880917]; CLTA (IntAct/BioGRID) [PMID 27880917, 34079125, 34761192]; CLTB (IntAct/BioGRID) [PMID 27880917, 34079125, 34761192]; CLTC (IntAct/BioGRID) [PMID 26496610, 27880917, 34761192]; CTBP2 (BioGRID) [PMID 35831314]; DDX24 (IntAct/HPRD) [PMID 16169070]; DHPS (BioGRID) [PMID 34761192]; DIAPH1 (BioGRID) [PMID 22863883]; DNM2 (DIP) [PMID 19523899]; DNMBP (BioGRID) [PMID 34761192]; DTX3L (BioGRID) [PMID 34761192]; DUSP16 (BioGRID) [PMID 33961781]; EEA1 (IntAct/BioGRID) [PMID 29568061]; EGFR (BioGRID) [PMID 23477725, 34761192]; ENTR1 (BioGRID) [PMID 34761192]; EPS15 (BioGRID) [PMID 34761192]; ESR2 (IntAct) [PMID 21182203]; FAM24B (BioGRID) [PMID 33961781]; FGL1 (IntAct/BioGRID) [PMID 26186194, 28514442, 33961781]; GLUD1 (IntAct/BioGRID) [PMID 28330616].
PTPN23 interacts with GRAP2 (IntAct/BioGRID) [PMID 21179510, 26186194, 28514442, 33961781]; GRB2 (IntAct/BioGRID) [PMID 20936779, 21179510, 26344197, 28514442, 28675297, 33961781]; HGS (BioGRID) [PMID 23477725, 26456826, 34761192]; HSPA1A (BioGRID) [PMID 32687490, 33961781]; HSPA1B (BioGRID) [PMID 32687490, 33961781]; HSPA2 (BioGRID) [PMID 33961781]; HSPA4 (IntAct/BioGRID) [PMID 28330616]; HSPA7 (BioGRID) [PMID 32687490, 33961781]; HSPBP1 (BioGRID) [PMID 33961781]; HSPH1 (IntAct/BioGRID) [PMID 28330616]; IFITM1 (BioGRID) [PMID 34709727]; IFITM3 (BioGRID) [PMID 34709727]; IMPDH2 (BioGRID) [PMID 34079125]; INPPL1 (BioGRID) [PMID 34761192]; ISCA1 (BioGRID) [PMID 33961781]; ITGA4 (BioGRID) [PMID 22623428]; ITSN1 (BioGRID) [PMID 34761192]; KIF20A (IntAct/BioGRID) [PMID 26496610]; KIF5B (BioGRID) [PMID 22863883]; KLC1 (BioGRID) [PMID 22863883]; KLC2 (BioGRID) [PMID 22863883]; LAGE3 (BioGRID) [PMID 22939629]; LAMTOR1 (BioGRID) [PMID 34079125]; LCP2 (IntAct/DIP) [PMID 19523899]; LGR4 (BioGRID) [PMID 24639526].
PTPN23 interacts with LRRK2 (BioGRID) [PMID 19001729]; MAPK1 (BioGRID) [PMID 28675297]; MIF (BioGRID) [PMID 35271311]; MTHFD1 (BioGRID) [PMID 34761192]; MYC (BioGRID) [PMID 29467282]; NAA40 (BioGRID) [PMID 33916271]; NME2 (IntAct/BioGRID) [PMID 28330616]; NOTCH2NLA (IntAct/BioGRID) [PMID 25416956, 31515488]; NRCAM (BioGRID) [PMID 35831314]; NRSN1 (BioGRID) [PMID 33961781]; NTPCR (IntAct/BioGRID) [PMID 28330616]; NTRK1 (BioGRID) [PMID 25921289]; P3H1 (IntAct/BioGRID) [PMID 27880917]; PBDC1 (BioGRID) [PMID 35831314]; PDCD6 (IntAct) [PMID 17174262]; PDCD6IP (BioGRID) [PMID 17174262, 34761192]; PGRMC1 (BioGRID) [PMID 31067491]; PICALM (BioGRID) [PMID 34761192]; PIK3C2A (BioGRID) [PMID 34761192]; PLEKHA4 (BioGRID) [PMID 31091453]; PPP2R1A (BioGRID) [PMID 28675297]; PPP4R3B (BioGRID) [PMID 22863883]; PRDX5 (BioGRID) [PMID 22939629]; PRKN (BioGRID) [PMID 35256949]; PSMA3 (IntAct/BioGRID) [PMID 25416956].
PTPN23 interacts with PTK2 (IntAct) [PMID 18835089]; PXN (BioGRID) [PMID 34079125]; RAB4A (BioGRID) [PMID 34079125]; RAB5A (BioGRID) [PMID 34079125]; RAB9A (BioGRID) [PMID 34079125]; RABEP1 (BioGRID) [PMID 34761192]; RABGEF1 (BioGRID) [PMID 34761192]; RELCH (BioGRID) [PMID 34761192]; RPN1 (IntAct/BioGRID) [PMID 28330616]; RPS27A (BioGRID) [PMID 34761192]; RPS6KC1 (BioGRID) [PMID 34761192]; SEC16A (BioGRID) [PMID 34761192]; SH3D19 (BioGRID) [PMID 34761192]; SH3GL2 (IntAct/BioGRID) [PMID 17174262]; SHMT2 (IntAct/BioGRID) [PMID 28330616]; SLK (BioGRID) [PMID 35271311]; SMAP2 (BioGRID) [PMID 29395067]; SNCA (BioGRID) [PMID 36634849]; SNX12 (BioGRID) [PMID 35271311]; SRC (IntAct) [PMID 18835089]; STAM (BioGRID) [PMID 26456826, 34761192]; STAM2 (BioGRID) [PMID 23477725, 26866605, 34761192]; STIP1 (IntAct/BioGRID) [PMID 28330616, 33239621]; STX6 (BioGRID) [PMID 34079125]; SYNRG (BioGRID) [PMID 34761192].
PTPN23 interacts with TBK1 (BioGRID) [PMID 34761192]; TGOLN2 (IntAct/BioGRID) [PMID 29568061]; TNIP1 (BioGRID) [PMID 34761192]; TNRC6B (BioGRID) [PMID 34761192]; TOLLIP (BioGRID) [PMID 33545068]; TOM1 (BioGRID) [PMID 34761192]; TOM1L2 (BioGRID) [PMID 34761192]; TRIM27 (IntAct/BioGRID) [PMID 25416956]; TRIM28 (BioGRID) [PMID 29955894]; TRIM67 (BioGRID) [PMID 36215168]; TSG101 (IntAct/BioGRID) [PMID 17174262, 26456826]; TUBA1C (BioGRID) [PMID 34761192]; TUBB4A (IntAct/BioGRID) [PMID 28330616]; TUBG1 (BioGRID) [PMID 23443559]; UBAP1 (BioGRID) [PMID 21757351, 26456826, 27839950, 34761192]; UBC (BioGRID) [PMID 26456826, 34761192]; USP11 (BioGRID) [PMID 28675297]; USP8 (DIP/BioGRID) [PMID 19523899, 23477725]; VASP (BioGRID) [PMID 34079125]; VCAM1 (IntAct) [PMID 22623428]; VCL (BioGRID) [PMID 34079125]; VCP (BioGRID) [PMID 23383273, 29540532]; VPS26A (BioGRID) [PMID 22939629]; VWA5A (IntAct/BioGRID) [PMID 28514442, 33961781]; WNK1 (BioGRID) [PMID 34761192].
PTPN23 interacts with YTHDF2 (BioGRID) [PMID 35831314]; ZFYVE16 (IntAct/BioGRID) [PMID 27880917, 28675297, 34761192]; ZFYVE9 (BioGRID) [PMID 34761192]; ZRANB1 (BioGRID) [PMID 35944360]; ZYX (BioGRID) [PMID 34079125].